Organism: Homo sapiens
Source: Harmonizome dataset CTD Gene-Disease Associations
Set type: disease
Association: gene-disease associations by manual literature curation
Measurement: association by literature curation

Genes (721):
EIF2S1, PICALM, EPHA1, BAX, AMFR, PRNP, HMOX1, BLMH, CYP46A1, ACHE, GSK3B, TFAM, TPI1, CD33, PSEN1, PSEN2, CLU, MS4A4A, TF, TREM2, NOS3, ACE, CST3, MAPT, TNF,
IGF1R, PCDH11X, ESR1, A2M, IL1B, IDE, SORL1, APBB2, NCSTN, PLAU, APOE, DHCR24, ATP5F1A, CHRNA7, BIN1, RELN, GAPDHS, APP, IGF1, SOD2, PPARG, IGF2, CRH, F2, MTHFR,
CASP3, PAXIP1, PYY, BACE1, MPO, DPYSL2, CR1, BCHE, MIR146A, SLC30A6, SLC30A4, CD2AP, AD10, IGF2R, ARC, CALM1, INS, ENO1, BDNF, BCL2, HFE, NPY, AD5, CHRNB2, LEP,
CYP2D6, ABCA7, AD8, AD6, VEGFA, TPP1, NOS2, MAPK3, JUN, TP53, CAT, PTGS2, MAPK1, MAPK8, RELA, FOS, CXCL8, MMP2, NFKBIA, CDKN1A, IL6, TGFB1, CASP7, PPARA, ICAM1,
NFKB1, CCND1, IL2, HSPA5, SNCA, SOD1, MMP9, LDLR, DDIT3, CCL2, GCLC, IFNG, MMP1, AKT1, MAPK9, TFRC, IL10, CASP8, SERPINE1, NFE2L2, EGR1, MMP3, GPX1, EDN1, GSR,
VCAM1, GCLM, NOS1, SIRT1, HSPA1A, CDH1, CREB1, FASLG, GSTA4, XBP1, STAT3, BCL2L1, SRC, FASN, ALB, THBS1, CCL5, ACTA2, CD36, BID, BAD, CYP1A2, CASP1, CASP9, HMGCR,
CEBPB, NR4A1, HIF1A, MYC, NCF1, NR3C1, PDGFRB, TH, MAP2K1, SLC2A1, CAV1, CD44, TIMP2, CYP2E1, CTNNB1, AGT, CXCL2, SPP1, EGFR, IL12B, ATF3, CSF2, FAS, IL1A, DUSP1,
MAP3K5, ABCC1, ATP5F1B, COL1A1, PARP1, LHB, RB1, MKI67, SLC22A2, PTGS1, CCL3, GAPDH, FABP4, PLAT, TIMP1, PCNA, BIRC5, ID1, TXN, MAPK14, CYP1A1, ITGAM, BGLAP, ADIPOQ, CASP4,
ALOX5, EDNRB, HSPD1, BIRC3, CCNB1, HSPB1, SERPINH1, ERN1, F3, CREBBP, SP1, CXCL1, ATM, JUNB, RUNX2, CD14, APOA1, IL18, G6PD, ITGB1, TLR4, TXNRD1, EPO, STAT1, ADM,
NQO1, VIM, CXCL12, LCAT, TNFRSF10B, FN1, ANXA5, FOXO1, GADD45A, PRKCD, CP, SLC7A11, B2M, NOX4, XIAP, PPARGC1A, TXNIP, ELK1, ZFP36, PGK1, F2R, STC2, ABCA1, BAK1, CASP12,
MAOA, SELE, TNFRSF1A, PRKCA, CYCS, IKBKB, CCNE1, GATA3, TJP1, E2F1, IL4, CTSB, KRAS, NCF2, CCNA2, CCN2, PRL, GPT, BCL3, HSPA9, H2AX, CALR, GDF15, IL5, TOP2A,
DRD2, ACO2, DDIT4, GRIN1, RGS2, RASD1, CYP3A4, CDK2, CHRNA4, GJA1, PRKCB, XDH, ANXA3, SQSTM1, CDKN1B, HSF1, HSP90AA1, ACACA, GAD1, PTX3, GFAP, ATF2, ODC1, ACSL1, STAR,
ABCC2, NR1H3, CEBPA, PRDX6, UBE2C, MT1A, CHAT, RAF1, HPGD, MT2A, ADRB2, IGFBP3, EIF2AK3, LPL, GSTA1, PPP1R15A, COL3A1, GOT1, SLC1A3, MTOR, INSIG1, CXCL10, GCH1, EIF4EBP1, CHRNB1,
GSTM2, CRYAB, SPHK1, SOX9, SOD3, CRP, PCK1, TRAF2, TFF1, ATF6, PLAUR, SLC3A2, KLF6, HGF, ABCB1, PDGFA, HMGCS1, ATF4, LDHB, ACTB, ID2, NFIL3, C3, SCARB1, PMAIP1,
S100B, CSF1, MT3, PDGFB, HSPG2, FGF2, TNFAIP3, PLA2G4A, CD40, CASP6, PRKCE, PENK, ALDH2, HSPA1L, KIF20A, SLC11A2, PTK2, RHOA, ANXA2, CYC1, CXCL5, APEX1, CYBA, CYBB, CYP27A1,
MMP10, PGR, ENC1, SCD, CKB, KEAP1, BECN1, LIF, GSTM1, PDE5A, CFLAR, SELENOP, TNFSF10, TAC1, IRS1, ANXA1, IFRD1, MSMO1, AR, ETFB, FDPS, GPX3, SLC2A4, GSS, GRIN2A,
CALCA, UBB, DRD1, HSP90B1, HIF3A, PTPN1, SOCS3, PDE4D, RAMP2, NME2, HMGB1, AREG, GSTA2, SGK1, TK1, SUV39H2, GPAM, HSPB8, MRPS7, MMP13, AQP3, FOSB, CXCR4, CYP1B1, CCND2,
EGLN1, SLC19A1, SMAD7, TIPARP, BMP4, CFTR, PECAM1, CAMK4, SLC2A2, IL1R1, EMC3, PON1, NFKBIB, MGMT, PRDX2, DYNLL1, IER5, LYZ, S100A9, CLCF1, SPARC, CCN5, CBS, ERBB3, EP300,
SLC20A1, CDC25A, NFATC1, P4HA1, SELP, HAVCR1, DLD, PSMC4, IRS2, THBD, HBEGF, HRAS, TIMM17A, NDUFS4, GNB1, PRKAA2, MCL1, IL6ST, IDH1, EEF1A1, ARG1, MYH10, MARCKS, PMP22, COL1A2,
AIFM1, KCNH2, AKR1C1, MAL, GLUL, MAP2K6, MYD88, PRKAA1, B4GALT2, ALDH1A1, PKM, S100A8, CA2, GNAI2, CD86, GSTP1, SMAD3, HTR2A, GEM, CKS1B, GRIN2C, ADAM17, PNPLA8, BBC3, ARNT,
SCD5, ABCG2, RAC1, GABARAPL1, SDHB, CDK4, SERPINB2, ITGA2, TACC3, LIPE, APOB, ACTC1, MXD1, AP1S3, MRPL33, ATP1A1, FABP1, GADD45B, DIABLO, SLC6A3, S100A6, S100A4, IER3, KDR, HK1,
KAZALD1, SLC6A4, HNF4A, PGAM1, ENO3, CDH3, KDM3A, YWHAE, AGTR2, ERCC1, PDP1, WNT1, UPP1, EGF, AHR, OCLN, FXYD5, NFE2L1, ITGAV, IL1RN, GSTT1, PTGR1, ARG2, HSPA1B, AQP4,
MUC5AC, ATP5PO, FSHB, RGS16, SYP, ALPL, DIO2, AK3, NES, ACTA1, PLA2G7, ITGA5, MAP1LC3B, MCCC1, HSPA8, CDKN1C, NRF1, INSR, GPRC5A, PPP2CB, MBP, DNAJB1, GRIN2B, IDI1, AGER,
DHRS3, ITGB2, S100A14, ERBB4, CACNA2D1, ABCB11, FKBP4, EIF5, IL12A, NFKBIE, ABCC3, CTSS, LITAF, GSTM3, ALAD, BCL10, GPC1, TNK2, MRE11, DES, SQLE, RELB, STIP1, GRIA1, HNRNPH1,
ATP1B3, GADD45G, IGFBP5, MAP3K1, EMP1, UHRF1, PDSS1, G6PC1, CNN3, SREBF1, KLF5, BDKRB2, TOP1, UCP2, PPARD, CD9, MME, EPOR, SERPINB5, CRYZ, PPP1CC, NFATC2, RPS6, POMC, ABCC5,
ALDOC, RPS6KB1, BCAR1, ROCK2, LAMA5, TPD52L1, IVNS1ABP, IL11, DUSP5, ABCG1, CYP7A1, AKR1A1, PPIF, BCL2A1, ATP2A2, ANKRD1, PTGIS, AK2, SPRY1, GABPA, RFXAP, IPO9, GRB10, TNFRSF21, TIMP3,
RAD51, PER2, PHGDH, SP7, TNFRSF11B, BNIP2, BUB1, GNRH1, GPX2, MT-CO1, LTF, CX3CL1, DCLK1, UQCRFS1, PIM3, ID3, ADRB1, ESPN, JAK1, DNAJB4, SLC7A4, SLC37A2, KNG1, MT1E, CLIC4,
NUF2, PAWR, PRKN, PGF, SNAI2, PTGES, KLHL21, BUB1B, RAP1GAP, FNTB, MYH7, TOMM40, FOXA2, PC, NPPB, FTH1, TLR2, PRDX1, CPE, PHB1, PIMREG, SLC9A3, ABCF2, ASNS, MAPKAPK2,
TNFRSF10A, OGDH, CYP3A5, GHR, ACLY, CCN4, DNMT1, AMD1, H2BC5, SPAG9, STAT6, TFPI2, CCNB2, CD47, GSTA5, EPAS1, MRPL12, MGST1, GSTA3, NTRK2, HDAC1

Gene list: Alzheimer Disease
A tauopathy that results in progressive memory loss, impaired thinking, disorientation, and changes in personality and mood starting and leads in advanced cases to a profound decline in cognitive and physical functioning and is marked histologically by the degeneration of brain neurons especially in the cerebral cortex and by the presence of neurofibrillary tangles and plaques containing beta-amyloid. It is characterized by memory lapses, confusion, emotional instability and progressive loss of mental ability. (Human Disease Ontology, DOID_10652)
Link: http://ctdbase.org/detail.go?type=disease&acc=MESH:D000544
